TC106
Homo sapiens, Enrichr library DepMap WG CRISPR Screens Broad CellLines 2019

Set type: genes whose CRISPR knockout reduces the fitness of a cancer cell line
Resource: https://depmap.org/

Genes (365):
ABHD16A, ACD, ACE, ACTR3, ACTR5, ADAT3, AGAP2, AGBL4, AKIRIN1, AMBRA1, ANKS6, APC, APOC1, ARF6, ARPC2, ARPC5, ASH2L, ASPM, ASPSCR1, ATP13A1, ATP5F1A, ATP5MC1, ATP5MG, ATP5MGL, ATP5PB,
ATP5PF, ATP6V0D1, BCDIN3D, BCL2, BCL2L2, BET1, BLTP2, BRD2, BRD8, BRPF1, BTF3, C19orf25, C1orf74, C8orf33, CALCOCO2, CANT1, CAPRIN1, CARNS1, CBLN1, CCDC12, CCDC6, CD2BP2, CDH5, CDK4, CENPP,
CEP135, CEP152, CEPT1, CERS2, CHTOP, CIMIP2A, CIP2A, CITED2, CLK2, CLPS, CNPY2, COA5, COA6, COG7, COQ5, COQ6, CORO6, COX10, COX11, COXFA4L2, CPAP, CPD, CRAMP1, CS, CSDE1,
CSH2, CTDNEP1, CTU1, CWC25, CYP4F11, DAZAP2, DCPS, DDIT3, DDN, DIDO1, DNAJA1, DNAJC2, DNMT1, DPH2, DPPA5, DPY30, DTD2, EAF1, EAPP, EIF4EBP1, EIF5AL1, ELMO2, ELOF1, ELP4, EPC1,
EPC2, EPS8L1, ETV6, EXOC2, FABP5, FBXL12, FBXO42, FGFR1OP2, FITM1, FLII, FOXL2, FOXRED1, FSAF1, FURIN, GAB1, GATB, GLI1, GLRX3, GNAI2, GNG5, GOLGA6L10, GPHRA, H1-4, H1-7, H2AC14,
H2BC10, H2BC15, H2BC18, H3-3B, HNRNPA2B1, HNRNPUL2, HOXB8, IBA57, ICAM4, IGF1R, IGF2BP1, INO80B, INTS12, IRS2, KBTBD2, KIF18B, KMT2B, KRT17, KRTAP9-2, LARP1, LCE1E, LIG1, LIG3, LIN54, LINC02875,
LLPH, LSM10, LTB4R2, MAPKAP1, MARCHF5, MATR3, MBTD1, MCRS1, MDM2, MEAF6, MED25, MED31, MEN1, MERTK, MIMS1, MINDY2, MMAB, MRM2, MRPL22, MRPL23, MRPL24, MRPL37, MRPL46, MRPL47, MRPL51,
MRPS30, MSRB1, MUS81, MZF1, NDUFA10, NDUFAF1, NDUFAF7, NDUFB2, NDUFB7, NDUFC2, NDUFS1, NDUFS3, NDUFS7, NDUFS8, NDUFV2, NEMF, NGFR, NIPAL2, NIPBL, NPIPB5, NPM3, NRDC, NSMCE4A, NT5C3A, NUFIP1,
NUP50, NXT1, OPA1, OR2A1, OR4D2, OSBP, OSBPL7, OST4, OTUB1, OXA1L, PABIR1, PALB2, PCDHA4, PCED1B, PCGF3, PDCD6IP, PDCL, PDE12, PGLS, PI4KB, PIAS1, PIAS4, PIK3CA, PLEKHN1, POLR1G,
POTEH, PPM1D, PPME1, PRAMEF5, PRODH, PRP4K, PSAT1, PSME2, PTAR1, PTDSS1, PTOV1, PUM1, PUS1, PYCR1, QRICH1, RAB4A, RAC3, RAD1, RAD54L2, RANBP1, RBIS, RBM23, RBM33, RBM5, RER1,
REXO2, RFC1, RFFL, RIF1, RNF19A, RPL13A, RPL26L1, RPUSD3, RPUSD4, RRAGA, RSAD1, SAMD4B, SAP130, SCAF1, SCLY, SCPEP1, SCRT1, SDHAF1, SECISBP2, SEPHS1, SERPINA5, SETD1B, SGPP1, SIVA1, SLC1A5,
SLC26A10P, SLC38A2, SLC39A10, SLC4A5, SLC6A6, SMARCA4, SMYD5, SNRPB2, SOS1, SPTSSA, SRD5A3, SREK1, STAMBP, STK40, STT3A, STUB1, SUCO, SUPT3H, TAF13, TAF1A, TAMALIN, TAPT1, TBC1D3F, TBL1XR1, TBP,
TEFM, TEPSIN, TESK1, TFAP4, THAP3, TIGD1, TIMMDC1, TIPARP, TMEM240, TMEM97, TMT1A, TNPO1, TOX4, TPM4, TRAF4, TRIM8, TRMT10C, TRMT6, TRMT61A, TSC22D2, TTF1, TTYH2, TUBD1, TUSC2, TWF1,
TYMS, UBE2J2, UBE2K, UBE2O, UBE2Z, UBE3D, UBFD1, UCHL5, UCN, UGCG, UPF3A, UQCR10, USE1, USH1G, USP14, USP17L5, USP19, VPS16, VPS45, VPS54, VPS72, VTI1B, WDR48, WDR59, XPOT,
YBX3, YME1L1, YPEL1, ZC3H10, ZC3H11A, ZC3H7A, ZNF133, ZNF174, ZNF511, ZNF593, ZNF629, ZNF652, ZNF658, ZNF688, ZPBP2
